chloride channel regulator activity
Gallus gallus, Gene Ontology annotations

Binds to and modulates the activity of a chloride channel.

Identifier: GO:0017081
Parent terms: is a ion channel regulator activity
Child terms with annotated genes: chloride channel inhibitor activity (2)
Aspect: molecular function
Evidence codes: IBA biological aspect of ancestor; IEA electronic annotation; ISS sequence or structural similarity

Genes annotated directly (3):
- SLC9A3R1 (SLC9A3 regulator 1): enables, IEA; ISS
- CHRNA7 (cholinergic receptor nicotinic alpha 7 subunit): enables, ISS PMID:8145738
- BSND (Bartter syndrome, infantile, with sensorineural deafness (Barttin)): enables, IBA; IEA

Further genes annotated to more specific terms (2):
ANO9, CFTR
